positive regulation of histone acetylation
Homo sapiens, Harmonizome dataset GO Biological Process Annotations 2023

Any process that activates or increases the frequency, rate or extent of the addition of an acetyl group to a histone protein. (Gene Ontology, GO_0035066)

Link: http://amigo.geneontology.org/amigo/term/GO_0035066
Set type: biological process
Association: gene-biological process associations from curated gene annotations
Measurement: association by literature curation

Genes (15):
- ARRB1 (arrestin beta 1)
- BAZ1B (bromodomain adjacent to zinc finger domain 1B)
- BRCA1 (BRCA1 DNA repair associated)
- DDX21 (DExD-box helicase 21)
- DEK (DEK proto-oncogene)
- ERCC6 (ERCC excision repair 6, chromatin remodeling factor)
- FOXP3 (forkhead box P3)
- GLYR1 (glyoxylate reductase 1 homolog)
- MUC1 (mucin 1, cell surface associated)
- MYBBP1A (MYB binding protein 1a)
- NOS1 (nitric oxide synthase 1)
- PPARGC1A (PPARG coactivator 1 alpha)
- SF3B1 (splicing factor 3b subunit 1)
- SMAD4 (SMAD family member 4)
- SMARCA5 (SNF2 related chromatin remodeling ATPase 5)
